# gga-miR-12282-3p

Organism: Gallus gallus
Source: miRDB v6.0
Method: targets predicted by MirTarget, scored from 50 to 100; a score above 80 is most likely real

Predicted targets, score 80 to 90 (64):
ATXN1, BCL9, BCR, CDIN1, CHADL, CIP2A, CPEB4, CREB5, CRYZ, DLG1, DNAJB13, EDAR, EGF, ENTPD8L1, EOGT, ERGIC1, GATA2, GBE1, GDI1, GLCCI1, GSKIP, HEPH, HMCN1, ICK, INSR,
KCNMA1, LYVE1, MAN1A1, MBNL1, MCF2L2, MEGF11, MGARP, MPC1L, MTMR12, NAGPA, NRTN, OAF, ONECUT2, OPRL1, OSBPL2, OSBPL6, P2RX4, P4HA3, PANX1, PHACTR2, PHKA2, PM20D2, PREX1, PRKAG2, RFKL,
RNF170, SH2B1, SLC5A11, STAG2, STK17B, TATDN3, TIMM21, TRHDE, UCP3, UGGT1, XKR6, ZBTB20, ZDHHC23, ZNF704

Predicted targets, score 90 to 100 (18):
FRMD6, COL19A1, MGAT3, HDHD5L, TRPS1, SLITRK4, ZNF804B, LOC107055072, TXLNB, ULK2, RPL29, RPS12, GALNT2, CALR3, KCNK10, DNAJB4, EPHA6, SNX19

Transcript models since retired from RefSeq, score 80 or more (76):
XM_015288156 XM_004943321 XM_015288147 XM_015288151 XM_015288805 XM_015298411 XM_015297810 XM_015272814 XM_015292238 XM_015288175 XM_015296004 XM_015299822 XM_015291612 XM_004937725 XM_004943320 XM_015284009 XM_004937731 XM_015285194 XM_015288799 XM_015297556 XM_015288153 XM_015288169 XM_015280426 XM_015292240 XM_015281400
XM_015300049 XM_015275967 XM_015292235 XM_015300050 XM_015283042 XM_015285143 XM_015289393 XM_015291613 XM_004938334 XM_015280430 XM_015288157 XM_015298224 XM_004937723 XM_015288148 XM_015275963 XM_015285391 XM_015293130 XM_015280964 XM_003640755 XM_015292241 XM_015288813 XM_015281007 XM_015288794 XM_004943322 XM_015302343
XM_015277863 XM_004943442 XM_015280432 XM_015281320 XM_004938330 XM_015284806 XM_015288164 XM_015288177 XM_015288190 XM_015278650 XM_015292237 XM_015287456 XM_015275962 XM_015288180 XM_015288150 XM_015291611 XM_015282582 XM_416661 XM_015298259 XM_004938336 XM_015291610 XM_004938794 XM_004940450 XM_004937722 XM_015285179
XM_015285185
